Organism: Caenorhabditis elegans
Source: WormEnrichr library GO Cellular Component 2018
Set type: genes annotated to a Gene Ontology cellular component

Genes (22):
- bbs-4 (BBSome complex member bbs-4)
- car-1 (Protein LSM14 homolog car-1)
- cfap-20 (Cilia- and flagella-associated protein 20)
- dnc-2 (putative dynactin subunit 2)
- F47G4.4 (WD_REPEATS_REGION domain-containing protein)
- F47G4.5 (Katanin_con80 domain-containing protein)
- grdn-1 (Girdin homolog)
- H03A11.2 (NLPC_P60 domain-containing protein)
- hyls-1 (Centriolar and ciliogenesis-associated protein hyls-1;Hydrolethalus syndrome protein 1 homolog)
- mei-1 (Meiotic spindle formation protein mei-1)
- mei-2 (Meiotic spindle formation protein 2)
- osm-5 (Intraflagellar transport protein 88 homolog)
- osm-6 (Intraflagellar transport protein 52 C-terminal domain-containing protein)
- sas-1 (C2 domain-containing protein)
- sas-4 (Spindle assembly abnormal protein 4)
- sas-5 (Spindle assembly abnormal protein 5)
- sas-6 (Spindle assembly abnormal protein 6)
- spd-2 (Spindle-defective protein 2)
- sys-1 (Beta-catenin homolog sys-1)
- T08G11.3 (uncharacterized protein)
- ZK1127.4 (Protein BCCIP homolog)
- zyg-1 (putative serine/threonine-protein kinase zyg-1)

Set: microtubule organizing center part (GO:0044450)
